# congenital stromal corneal dystrophy

Organism: Mus musculus
Source: Rat Genome Database disease ontology annotations
Evidence codes: IAGP association of genotype and phenotype; ISO sequence orthology

A stromal dystrophy that is characterized by the presence of bilateral corneal opacities that can be seen at or shortly after birth.

Genes annotated directly (1):
- Dcn (decorin): IAGP from MouseDO; ISO from CTD; ISO from OMIM; 1 more

Identifier: DOID:0060445
Synonyms: congenital hereditary stromal dystrophy; congenital hereditary stromal dystrophy of the cornea; congenital stromal dystrophy of the cornea; CSCD; DCN-RELATED CONDITION; decorin-associated congenital stromal corneal dystrophy
Parent terms: is a stromal dystrophy; is a physical disorder
